Ascl2 (achaete-scute family bHLH transcription factor 2)
Mus musculus, ChIP-Atlas target genes

Method: ChIP-seq peaks within 1 kb of the transcription start site, averaged over public experiments; at most 1,000 genes are listed

Genes ranked by mean peak score (1000):
Sspn, Hibch, Opn3, Trim45, Ubp1, Hjurp, A730008H23Rik, Inpp5a, Mmd, Rab30, Tpmt, Kdm1b, Wfs1, Tbl2, Mtmr12, Ggct, Npat, Atm, Srd5a1, Nsun2, Desi2, Mims2, Mesd, Smpd3, Ralgapa2,
Tpst2, Kbtbd3, Aasdhppt, Kdm4b, Tm2d2, Hsd17b7, Adam9, Setd3, Ccnk, Gpr155, Zfp277, Dock4, Rbis, Hmgcs1, Brpf1, Stt3a, Hsd17b12, Npc2, Isca2, Limk1, Shprh, Rogdi, Nudt18, Bcl10, Ppme1,
C2cd3, Rps6ka5, Herc2, Tbc1d14, Pcmtd1, Rpl37, Pdhb, Gins2, Qdpr, Usp20, BC005624, Prmt5, Anapc4, Arhgap17, Xrcc4, Tmem167, Gpa33, Usp36, Mctp2, Pdhx, Apip, Nabp1, Rab8a, Tmem41b, Adss,
Uchl5, Ro60, Tmem126b, Dnpep, Akap13, Myo9b, Haus8, Mad2l1, Prkaca, Pkn2, Mt1, Serp1, Eif2a, Cyb5a, Nucleolin, Nmt2, Asf1b, Fem1c, Gcc1, Fbrsl1, Cycs, Casp8ap2, Rwdd1, Map3k3, Ripk2,
Mroh1, Cstf3, Alcam, Sel1l, Vcl, Pja2, Sdcbp2, Nampt, Gm527, Snd1, Papss1, Saxo6, L3hypdh, Jkamp, Khsrp, Zcwpw2, Azi2, Suco, Nme1, Aktip, Tppp, Garem1, Plag1, Ralb, Ttc16,
Ptrh1, Stard9, Lss, Nfyb, Hibadh, Snx3, Crocc, Ncapg2, Sacm1l, Fhip1b, Dnajc13, Arrdc2, Eif2ak4, Gna12, Pip4p1, Nop14, Malt1, Grk4, Fyco1, Edem3, Ddx24, Pierce2, Ccpg1, Mtmr4, Hspa14,
Cdnf, Rnf138, Tle4, Nphp3, Ccnyl1, Golga5, Pwwp2a, Hdac4, Zbtb18, Pitrm1, Mtrf1l, Tox4, Rab2b, B3galnt2, Zfp654, Mfsd8, Cggbp1, Scai, Clcn3, Tbc1d10a, Dnajb5, Larp1b, Kifap3, Mrps14, Rxylt1,
Wipi1, Zfp574, Rpl27, Trmt1l, Swt1, Etv5, Dact3, Glrx5, Gcsh, Rmnd5a, Ypel5, Cnot10, Cxxc1, Uvrag, Mettl4, Dusp10, 1700056E22Rik, Copz1, Slc22a5, Zbtb5, Wrnip1, Tbc1d23, AW549877, Spring1, Rnft2,
Anxa5, 1810062G17Rik, Gca, Tpp2, Rassf7, Ralbp1, Acadm, Lims1, Polr3k, Cdkn3, Pabpn1, Leprot, Tspan14, Naa35, Strn, Ints3, Add3, Dnajb1, Rab18, Rsbn1, Fer, Zcchc2, Prdx3, Mmut, Cenpq,
Dck, Brat1, Dusp23, Gatad2a, Amz2, Mbd3, Txndc11, Ski, Sec31a, Mtrex, Mief1, Dhx29, Tasp1, Abhd18, Tmem123, Slc25a30, Mpp7, Smg1, Iffo2, Rbm42, Snx11, Ntmt1, Samd4b, Nup107, Gmfg,
Cyp46a1, Pik3ca, Pa2g4, Prkra, Hmgcr, Prkcz, Vamp1, Dnajc3, Dtd1, Tatdn2, Nedd1, Dynlt1b, Abl1, Usp22, Cbfa2t2, Map3k14, Etfrf1, Ergic3, Dnai7, 6430550D23Rik, Sec61a1, Paip2b, Tmtc3, Cep290, Tmem177,
Mlh1, Eps15l1, Epm2aip1, Uap1, Slc25a32, Dcaf13, Qtgal, Reep6, Pcsk4, Nolc1, Hmgb2, Cyth2, Pin1, M6pr, Ep400, Gins4, Acsl1, Lmbr1l, Mxd4, Hyou1, Ccna2, Vkorc1l1, Tarbp2, Map3k12, Eef1g,
Leng8, Ap2a1, Otud6b, Gnai2, Cic, Tgfbr1, Dcun1d4, Nktr, Xpc, Lsm3, Arf4, Zhx1, Serbp1, Dhodh, Sypl1, Dtwd2, Arfgap2, Osbpl2, Marchf3, Rpl15, Nkiras1, Ubald2, Grhl1, Tcp1, Mrpl18,
Trappc2l, Galns, Rbm39, Lrif1, Tigar, Rab22a, Kpna3, Zfp607b, Fam219a, Dnai1, Rnft1, Ndufb5, Mrpl47, Carm1, Pradc1, Cct7, Tle1, Gpbp1, Ncln, Dmxl1, Cep152, Cacybp, Slc37a4, Prkcsh, F2rl1,
Odad3, Arhgap19, Rrp9, Pigm, Parp3, Camsap1, Tial1, Rrm2b, Pwwp3a, Phykpl, Ssr3, Cox18, Abtb1, Invs, Erp44, Stard4, Ell2, Rps6ka2, Phf13, Calu, Neu1, Ccnt2, Umad1, Rpa3, Osbpl8,
Tiprl, Mavs, Sorbs1, Pdia4, Mzt1, Bora, Spg11, Fam98a, Tomm40l, Slc35e1, Cdk5rap2, Apoa2, Orc4, Mbd5, Abhd17b, 1110059E24Rik, Msmo1, Scfd1, Bclaf1, Zfpm1, Mrpl17, Zfp446, Ttc41, Lgr4, Hsp90b1,
Pi4k2a, Magi3, Kbtbd8, Uba6, Kbtbd7, Spty2d1, Xrra1, Spcs2, Sesn3, Kyat3, Taf6l, Polr1d, Lnx2, Arhgap26, Pibf1, Mtr, Ehbp1, Dis3, Slc16a10, Rgcc, Sptlc2, Ndc80, Derl3, Bsg, Mtmr6,
Hspa8, Edrf1, Atp7b, Alg11, Cnot3, Wdr89, Zfyve21, Xrcc3, Bltp1, Spsb1, Rgmb, Samtor, Pld3, Esyt1, 2310022A10Rik, Txnl4b, Dhx38, Daam1, Gsk3b, Elac2, Herpud2, Ppp2r5d, Msantd4, Kmt2b, Ddit4,
Pnpla7, Mrpl41, Fzr1, Cth, Bsdc1, Mon1b, Hook1, Pknox1, Peak1, Mxd1, Mettl23, Hmg20a, Tpt1, Tomm40, Tmem65, Sowahb, Mpc1, Tfcp2, Sfr1, Rasa1, Tmem60, Ppp4r3b, Phtf2, Pcf11, Dop1b,
Cpeb4, Usp1, Bard1, Pdcd6, Mrpl44, Csnk1g2, Abhd14b, Abhd14a, Hnrnpf, Zfp174, Sdf2l1, Iqgap1, Wapl, Ubxn6, Hdgfl2, Epg5, Slain2, Ghitm, Chordc1, Fbxw7, Mthfr, Heatr5b, Gpatch11, Clcn6, Rpusd1,
Nxt1, Kctd9, Chtf18, Cdca2, Bambi, Abcf2, Yju2b, Avl9, Agps, Tsga10, Xpnpep1, Ube2d3, Insig1, Ergic2, Togaram1, Klhl28, Eif2ak3, Smim13, Pxmp4, Fam76b, Chaf1b, Cep57, Smndc1, Mpzl1, Mis12,
Derl2, Ppm1k, Nup93, Ifnar1, Aph1b, Uqcrq, Rhpn2, Ptp4a1, Cap1, Ugdh, Pcnx4, Slc60a2b, Atp5f1e, Slc30a5, Ipo5, Cyth1, Birc3, Chd8, Cgrrf1, Ptpn6, Pcca, Snrpd2, Qpctl, Setdb2, Pgap2,
Nup98, Mbd4, Ift122, Gm45935, Cab39l, Rbm27, Ndufv1, Nedd9, Hyls1, Eef2kmt, Creb3l2, Csgalnact2, Serf2, Faim, Erdr1x, Chmp5, Bag1, Entpd7, Dolpp1, Stat3, Sdhaf1, Prdm4, Tgfbrap1, Megf9, Larp4b,
Hnrnpa3, AI597479, Med11, Tmem192, Trim24, Plrg1, Nbeal1, Txndc16, Gpr137c, Gatd3a, Ect2, Ankrd50, Adpgk, Saysd1, Nol6, Gatb, Pmm1, Chchd5, Stk11, Serpini1, Pla2g6, Pdcd10, Nrdc, Srpra, Foxred1,
Clp1, Mtfr1, Aco1, Oma1, Ikzf5, Acadsb, Ubtd1, Mms19, Blm, Ltn1, Cdk13, Arl13b, Rrs1, Per3, Sun1, Lactb2, Isy1, Gm2a, Nek11, Epb41, Aste1, Tfb2m, Itprid2, Cnst, Asph,
Gale, Top1, Glce, Eif3j2, Eif3j1, L2hgdh, Dmac2l, Ppp2r1a, Ehd4, Crebl2, Cactin, Tpr, Odr4, Xpot, Rc3h1, Got1, Ercc4, Edem1, Cndp2, Vcpip1, Napa, Ythdf3, Vrk1, Tbccd1, Dnajb11,
Pms1, Ormdl1, Zfp672, Kifc1, Ccdc126, Ppp1r15b, Nt5dc3, Coq10b, Arhgap32, Abcf1, Plekhf2, Tepsin, Pnkd, Pcna, Ndufaf8, Inpp5k, Aamp, Macrod2, Gdpd5, Capn10, Alg14, Pcid2, Hspbp1, Cul4a, Adk,
Lysmd4, Supt20, Pkd1, Aph1c, Slc25a27, Grk6, Cyp39a1, Trio, Klf7, Zfand6, Mob3a, Izumo4, Helb, Actr2, Vps18, Mrtfa, Lonp2, Atp5mc1, Ppp3ca, Fgd4, Creld2, Ankrd54, Alg12, Surf4, Stkld1,
Psmd8, Ppfia1, Etfdh, 4930579G24Rik, Lrrc28, Hsf2, Cnot4, Rfx2, Fmn1, Styxl1, Spink10, Sar1a, Mdh2, Fbxo38, Dguok, Cep20, Slc25a29, Rpl27a, Rps29, Pole4, Msh6, Cdca4, Hapstr1, Trmt10a, Mttp,
Mpc2, Dcaf6, Hmgb1, Gopc, Ints6, Fbxl3, Wdpcp, Mdh1, Coq8a, Tmem50b, Rad23b, Cyld, Tab3, Mapre1, Laptm4a, Yif1b, Slc38a10, Habp4, Pbld2, Kdm3a, Hnrnph3, Eif4b, Sec23a, Msrb1, Mycbp,
Gorasp2, Abhd11, Uvssa, Rheb, Il17rb, Glt28d2, Dctpp1, Coa4, Chdh, Trmt6, Nme7, Mcm8, Esrra, Blzf1, Wdr19, Mphosph8, Zbed4, Vamp3, Osbp, Birc2, Rcor1, Ift27, Ddx10, Mlxip, Cenpu,
Cc2d1b, Smim14, Zfp869, Sqle, Mon2, Uso1, Pbx1, G3bp2, Eif4a1, Dnajb9, Cdk19, Pdp1, Echdc3, Cdkn2d, Azin1, Ppib, Slc31a1, Kpnb1, Fkbp15, Tmem59, Tceanc2, Map3k9, Isg20, Actl6a, Wbp1,
Miga2, Mapk9, Yme1l1, Mastl, Map4, Spryd7, Otud4, Neil1, Isoc2a, Traf2, Tfb1m, Rasa3, Myo10, Mbd2, Dnajc22, Cnnm2, Zfand2a, Tssc4, Rab5c, Pcx, Fhit, Baiap2l1, Hinfp, Cuta, Sugct,
Stil, Ptpn4, Mplkip, Dazap2, Sptssa, P4hb, Oasl1, Icmt, Dhcr7, Ddx41, Cmtr2, Strada, Kansl2, Csde1, Yy1, Wdfy2, Rita1, Ddx54, Snrnp25, Mex3c, Gls, Tmem218, Polr2h, Clcn2, Traf5,
Nf2, Nmd3, Mdc1, Zfp143, Snx8, Glrx3, Cpt2, Ebag9, Srp19, Hpf1, Farp2, Fam76a, Bnip3l, Rpgrip1l, Fto, Fdft1, Rrbp1, Cdk11b, Mrps16, Ccny, Cacfd1, Kmt5a, Eif4g2, Vcp, Tom1l2,
Tfg, Tada2b, Shoc2, Lman2, Lcorl, Drc3, Cfap184, Bbip1, Anks3, Dnaaf8, Mlec, Ahctf1, Esyt2, 9430015G10Rik, Odf2l, Stat2, Pdcl3, Zfp956, Rnf170, Psmd4, Hook3, Nol8, Cenpp, Csnk1a1, Pcgf3,
Cdk20, Stard3nl, Plppr2, Mccc2, Inpp5f, Poli, Mindy2, Llgl2, Cenpf, Ankrd11, Klhl25, Focad, Cep70, Tmx2, Perp, Pcnt, Med19, Styx, Slc17a5, Ephb3, Atp1b3, Mycbp2, Dcbld2, Scly, Mphosph6,
Rassf6, Zyx, Rhob, Miip, Gadd45a, Fv1, Sp4, Rrp1, Wee1, Tmem170, Mlf2, Asb7, Arid4a, Pgrmc2, Cnksr1, Birc6, Ufl1, Thumpd3, Klhl26, Ankrd37, Tmed5, Pip5k1c, Flvcr1, Ccdc18, Ptpn12,
Psen2, Fzd5, Asf1a, Capn7, Abcb9, Poln, Haus3, Asxl2, Abtb2, Txn1, Afg1l, Tedc1, Gzf1, Eif3f, Slc30a6, Lbr, Ggcx, Pikfyve, Pcyox1l, Idh1, Atg4d, Swi5, Smarca2, Golga2, Vps26c,
Narf, Znrf2, Ddost, Ubn1, Glyr1, Fech, Eprs1, Ythdf1, Tsacc, Ift172, Gatad2b, Eloa, Cct3, Zfp961, Ss18l2, Lrch4, Elmod2, Thoc1, Tpd52l2, Brf1, Slc3a2, Psmc6, Nudt9, Ncapd2, Mrpl51
